GO term: S-(hydroxymethyl)glutathione synthase activity
Species: Aspergillus nidulans FGSC A4
Database: Gene Ontology annotations
Description: Catalysis of the reaction: S-(hydroxymethyl)glutathione = formaldehyde + glutathione.
Identifier: GO:0051907
Synonyms: glutathione-dependent formaldehyde-activating enzyme activity
Parent terms: is a carbon-sulfur lyase activity
Aspect: molecular function
Evidence codes: IEA electronic annotation

Genes annotated directly (1):
- AN11015: enables, IEA
